# 15149732-table4

Organism: Homo sapiens
Source: Harmonizome dataset GeneSigDB Published Gene Signatures
Set type: PubMedID
Association: gene-PubMedID associations by PubMedID of publication reporting gene signature
Measurement: association by data aggregation

Genes (15):
- BEX1 (brain expressed X-linked 1)
- BEX3 (brain expressed X-linked 3)
- CDK6 (cyclin dependent kinase 6)
- CRABP2 (cellular retinoic acid binding protein 2)
- MAGEA10 (MAGE family member A10)
- MAL (mal, T cell differentiation protein (MAL blood group))
- MEST (mesoderm specific transcript)
- MUC1 (mucin 1, cell surface associated)
- NELL2 (neural EGFL like 2)
- NKX2-1 (NK2 homeobox 1)
- PCP4 (Purkinje cell protein 4)
- PHLDA1 (pleckstrin homology like domain family A member 1)
- PLCB4 (phospholipase C beta 4)
- PTPRK (protein tyrosine phosphatase receptor type K)
- TBX3 (T-box transcription factor 3)

Study: PMID:15149732
Link: http://genesigdb.org/genesigdb/signaturedetail.jsp?signatureId=15149732-table4
